Disease: Ehlers-Danlos syndrome spondylodysplastic type 2
Species: Homo sapiens
Database: Alliance of Genome Resources disease annotations
Description: An Ehlers-Danlos syndrome that is characterized by aged appearance, developmental delay, short stature, craniofacial disproportion, generalized osteopenia, defective wound healing, hypermobile joints, hypotonic muscles, and loose but elastic skin and has material basis in compound heterozygous mutation in the B3GALT6 gene.
Identifier: DOID:0050802
Synonyms: EDSP2; EDSSPD2; Ehlers-Danlos syndrome, progeroid type, 2
Parent terms: is a autosomal recessive disease; is a Ehlers-Danlos syndrome
Evidence codes: IAGP association of genotype and phenotype

Associated genes (1):
- B3GALT6 (beta-1,3-galactosyltransferase 6): implicated, IAGP
